Transcription factor: SP140L (SP140 like nuclear body protein)
Species: Homo sapiens
Database: ChEA3 tissue library, prostate
Content: genes co-expressed with the factor in samples of this tissue

Co-expressed genes (300):
RASGRP3, ADAMTS16, PAK1, RNF115, CASP10, SERPINB9, IFI16, MR1, ZNF619, PAPOLG, SRGAP1, HRH1, RBMS1, CEP135, MITD1, LETM2, CCDC127, TRPM6, L3MBTL4, JAK1, GIPR, CCL28, IL15, SCHIP1, SP100,
MLKL, PTPN14, PPP5D1P, UBXN2A, APLF, PRDM5, ANKLE2, TRABD2A, DGKG, PLEKHH2, RBMS2, CASP4, RABGAP1L, RNASEL, HPSE, SERPINB1, C6orf141, ALPK1, TCF7L1, GBP4, HECW2, PRDM7, UQCC1, ATP6V0A2, ADGRE2,
INPP1, RP11-153I24.5, TMEM106A, LY9, GCNT3, EVC2, CYP3A5, RP11-484L7.1, CLLU1, APOL6, CFAP221, CYP27C1, GRM6, PHF11, IRAK1BP1, RFTN2, RASAL2, NBPF10, DDX60L, FHL2, ZFP42, MYO15A, LY75, KCNE1, FCHSD1,
FBXL2, ITK, PHLDB2, PRKCE, OSBPL6, ZCCHC8, PARP6, EPB41L4A, USHBP1, CCDC150, ZNF555, NRP2, CSMD3, KCNK6, SYCP1, SOD2, GABRP, QTMAN, ETS1, HSD17B2, PLSCR1, IL12RB1, PDE4DIP, ABHD12B, TIPE1,
RGMA, SAMD9L, ZC3H12D, CHP2, PTPN7, CARD6, DRC8, RPL39L, CFI, CLIP4, PEAR1, HERC4, ARHGAP15, NMI, SPEF2, WWTR1, TRAF3IP3, PSTPIP2, SIGLEC8, ARL10, ZNF660, SLC4A8, PLA2G4C, SLC7A14, FCRL5,
TMC7, DIS3, AC013461.1, SMAD3, ELK3, OPRM1, RP11-74M13.4, SANBR, SLFN12L, LIX1L, PLCD4, FUT2, PELI1, SPTBN1, SWAP70, IL33R, TNFRSF9, ARHGAP22, TRIM6, IRF2, FGF5, TRIM73, PEAK1, ATP1A4, LILRB4,
PHTF1, PARP14, TESPA1, NLRP12, NOS1, KSR1, MTMR11, NAV3, TRIM38, DNAH17, DNAH3, LRRC74B, KCNV1, TVP23A, MYT1L, WWC2, OPTN, CTD-2554C21.2, GSTO2, AL049794.1, KLF8, WIPF1, ANXA4, MCF2L2, EPPIN,
CAPS2, TRAF3IP2, SLC4A5, SPATS2L, RP11-568K15.1, SHROOM4, CCR4, SYNJ2, NUGGC, RPS6KA5, CCDC30, NPAS2, SLAMF6, CNN3, DLC1, RP11-346I3.2, TMC2, CREB5, NHS, CA14, FGD6, ENPP6, DENND2A, NLRP1, ECHDC1,
PINLYP, FBLN7, RP11-229P13.2, ARHGAP25, CRTC2, ELMOD3, PCDHA4, RFTN1, ZNF225, ZNF716, FRMD4B, CDIN1, TRIM22, KMO, IQCF3, TNR, CWC25, MITF, IGFL4, CEP112, ZBTB8B, VNN3P, EPS8, CNTNAP3B, NAGK,
SDR42E1, SLC9A4, GLRA3, GPALPP1, CARD8, CERS5, WHAMMP2, OLA1P3, XAF1, UVRAG, LRRC2, DENND3, AC000367.1, HCAR1, PTPRE, ARHGEF28, C4BPB, IDO2, CMSS1, REL, CHST6, SPAG16, TPRXL, CLEC2D, WHAMMP3,
LYST, SH3GLB1, CACHD1, IHO1, PTCHD1, NR3C1, CACNG8, TMEM213, REV1, KHDC4, GATAD2B, AP4S1, MEIOC, STK10, AMPD3, RHOQ, FGF2, ECM1, CEP68, CTC-281F24.3, AP002962.1, RNF149, KIAA2012, CRIM1, TRIO,
KLHL33, ARSJ, ZNF655, DHX57, C1orf56, TMEM236, ATP10B, SOS1, REDIC1, RBM22P2, SHE, RP11-644F5.10, RP11-77H9.1, CAPN8, CACNB4, PDE4B, ZNF486, ADH4, SLC14A2, RP11-646I6.3, GRIA1, CDKL1, USP53, RASA2, SLC35D1
